EHD1 (Homo sapiens): relations recorded in MSigDB transcription factor motif sets

EHD1 has its expression controlled by ATF1; ATF3; FOXO1; FOXO4; HNF4A; HSF1; IRF1; LEF1; MEF2A; MYOD1; NRF1; REL; RFX1; TBP; TCF3; TEAD1; ZEB1.